Set: Adult hepatocellular carcinoma ORPHA:210159
Species: Homo sapiens
Database: Enrichr library Orphanet Augmented 2021
Set type: genes associated with a disease
Resource: http://www.orphadata.org/

Genes (109):
ABCC1 ABL1 ACIN1 ADAR AHNAK AKT1 ALX3 AMBRA1 ANAPC2 ANKRD52 ASXL1 AXIN1 BAZ2A BCL9L BLTP2 BRD1 C22orf23 CASP8 CASTOR2 CHD8 CIC CICP14 CRAMP1 CREBBP CTNNB1
CUL7 DDX17 DIDO1 DNAJC13 DVL2 DYNC1H1 EEF2 EGF EIF4B EIF4G1 EPHB4 FBXL19 FLII FLNA GBF1 GCN1 GIGYF1 GTF3C1 HDAC7 HMGXB3 HTT IGF1R IGF2R INPPL1 INTS1
ITPR3 KDM2A KDM3B KDM5C KMT2B KMT2D LDB1 LLGL1 MAML1 MED12 MMS19 MTA1 MTOR MYH9 NEURL4 NOTCH1 NOTCH2 NUMA1 PCNX3 PDGFRL PHF2 PIEZO1 PIK3CA PKD1 PKD1P1
PLCB3 PLCG1 PLD2 PLEC PLXNB2 PRR12 PRRC2A PRRC2B RAI1 RPTOR SBF1 SBNO2 SCRIB SEC16A SENP3 SGSM2 SIN3B SP1 TAOK2 TBC1D3B TCF20 TEP1 TMX2P1 TNKS2 TNRC18
TP53 TRIM28 TRIO TRRAP TSC1 TSC2 XRCC3 ZC3H7B ZNF512B
